Organism: Homo sapiens
Source: miEAA, miRPathDB GO Biological process mature

microRNAs (1):
- hsa-miR-6800-5p

microRNA set: centriole assembly
